# hsa-miR-1204

Organism: Homo sapiens
Source: Harmonizome dataset TargetScan Predicted Nonconserved microRNA Targets
Set type: microRNA
Association: target gene-microRNA associations predicted using nonconserved miRNA seed sequences
Measurement: association by computational motif search

microRNA 1204. microRNAs (miRNAs) are short (20-24 nt) non-coding RNAs that are involved in post-transcriptional regulation of gene expression in multicellular organisms by affecting both the stability and translation of mRNAs. miRNAs are transcribed by RNA polymerase II as part of capped and polyadenylated primary transcripts (pri-miRNAs) that can be either protein-coding or non-coding. The primary transcript is cleaved by the Drosha ribonuclease III enzyme to produce an approximately 70-nt stem-loop precursor miRNA (pre-miRNA), which is further cleaved by the cytoplasmic Dicer ribonuclease to generate the mature miRNA and antisense miRNA star (miRNA*) products. The mature miRNA is incorporated into a RNA-induced silencing complex (RISC), which recognizes target mRNAs through imperfect base pairing with the miRNA and most commonly results in translational inhibition or destabilization of the target mRNA. The RefSeq represents the predicted microRNA stem-loop. [provided by RefSeq, Sep 2009] (NCBI Entrez Gene Database, 100302185)

Genes (135):
ENTPD3 ZNF436 ZNF783 APOL3 CBX2 NIP7 SULT1A3 SLC25A23 SULT1A4 MAB21L3 GNAQ ANOS1 KNDC1 ZNF503 JHY MMP11 MAP3K4 CCDC33 PDE3A KCNMB4 SIGLEC10 CNR2 DPP6 RASSF7 CLEC11A
WSCD1 DENND2B TGFBR3L TEC SEMA6C ELMO2 SRGAP2 SEZ6L2 PLXNA3 CYB561 DMTN ARHGEF7 LRRC56 PRDM12 GPRIN1 BCL2L13 DNAAF9 MYLK SCARB1 ZNF236 KCNJ18 KCNJ12 NR3C2 SLC25A10 KHNYN
EDN3 RTL5 GAS1 ZNF418 CDK18 PRMT2IP URB1 DDN ATCAY ANKRD34B SLC25A42 TM9SF4 QTMAN SYNJ2BP-COX16 ZNF547 COX16 CNNM4 SLC35E1 NFATC2IP COL1A1 ACAP3 VCPIP1 KLF13 ALDH9A1 MAGI3
C11orf21 GRB2 ZMYND19 CCDC8 MPC1 ZNF395 CXCR2 STX3 PHOX2B RPS10-NUDT3 PTPRG MAPK13 ILDR2 HSPA12A RRP36 NUDT3 TMEM139 AMER1 PRKCA MAPKBP1 P2RY8 RND1 TP53I11 ARIH2 ICAM1
PIN1 IL17D TCAF2 TADA3 ALX4 CRISPLD2 CYP26B1 ANKS4B DOK4 FANCC IGSF3 CD40 PHF21B TMEM184A DENND3 BNIP3 SLC19A3 FAAP100 FAIM2 CHSY1 GDAP1L1 NXF2 ATP1B2 NR2E3 CD320
ANKFY1 ITK CCT6A NXF2B HSD11B1L POGK GPAT4 MAP2 ZFTRAF1 DHCR7

Link: http://www.targetscan.org/cgi-bin/targetscan/vert_70/targetscan.cgi?mirg=hsa-miR-1204
